Organism: Drosophila melanogaster
Source: Gene Ontology annotations
Aspect: molecular function
Evidence codes: IPI physical interaction

Genes annotated directly (1):
- nej (nejire): enables, IPI with ash1 PMID:11094082

GO term: histone methyltransferase binding
Binding to a histone methyltransferase enzyme.
Identifier: GO:1990226
Parent terms: is a enzyme binding
